PMC3589238 F6
Homo sapiens, Enrichr library PFOCR Pathways 2023

Study: PMC3589238
Set type: genes read from a pathway figure of a published paper
Resource: https://pfocr.wikipathways.org/

Genes (11):
GNAS, INSR, PTEN, HRAS, PGR, IGF1, MAX, IGF1R, SMAD2, CP, PIK3R1
